Organism: Homo sapiens
Source: miEAA, NPInter mature

microRNAs (1):
hsa-miR-106a-3p

microRNA set: RP11-290F20.3
